Phenotype: enlarged alveolar lamellar bodies
Species: Mus musculus
Database: Mouse Genome Informatics, Mammalian Phenotype annotations of single-gene genotypes
Description: increased size of the specialized secretory organelles found in the cytoplasm of type II pneumocytes and involved in the synthesis, secretion, and reutilization of pulmonary surfactant
Identifier: MP:0010815
Synonyms: increased alveolar lamellar body size
Parent terms: is a abnormal alveolar lamellar body morphology

Genes whose perturbation gives this phenotype (5):
- Hps1 (HPS1, biogenesis of lysosomal organelles complex 3 subunit 1): Hps1<ep>/Hps1<ep> PMID:12777251; Hps1<ep>/Hps1<ep> PMID:15743322
- Lyst (lysosomal trafficking regulator): Lyst<bg>/Lyst<bg> PMID:15743322
- Npc1 (NPC intracellular cholesterol transporter 1): Npc1<m1N>/Npc1<m1N> PMID:23843985
- Rab38 (RAB38, member RAS oncogene family): Rab38<cht>/Rab38<cht> PMID:18832574; Rab38<tm1.1Ics>/Rab38<tm1.1Ics> PMID:31399401
- Sftpd (surfactant associated protein D): Sftpd<tm1Haw>/Sftpd<tm1Haw> PMID:15310555
